Organism: Homo sapiens
Source: miEAA, NPInter mature

microRNAs (6):
hsa-miR-23b-3p, hsa-miR-181b-3p, hsa-miR-182-3p, hsa-miR-106a-3p, hsa-miR-4262, hsa-miR-23c

microRNA set: RP11-132A1.3
